Compound: S4
Species: Homo sapiens
Database: Probes & Drugs

Targets (4):
- CA9 (carbonic anhydrase 9): biochemical pActivity 8.15
- CA12 (carbonic anhydrase 12): biochemical pActivity 8.7
- CA2 (carbonic anhydrase 2): biochemical pActivity 6.26
- CA1 (carbonic anhydrase 1): biochemical pActivity 5.25
